Organism: Homo sapiens
Source: Probes & Drugs

Targets (12):
- GRIN2C (glutamate ionotropic receptor NMDA type subunit 2C): biochemical pActivity 8.23
- GRIN1 (glutamate ionotropic receptor NMDA type subunit 1): biochemical pActivity 8.23
- GRIN2B (glutamate ionotropic receptor NMDA type subunit 2B): biochemical pActivity 8.23
- GRIA4 (glutamate ionotropic receptor AMPA type subunit 4): biochemical pActivity 5.97
- GRIN2A (glutamate ionotropic receptor NMDA type subunit 2A): biochemical pActivity 8.23
- GRIA2 (glutamate ionotropic receptor AMPA type subunit 2): biochemical pActivity 5.97
- GRIA3 (glutamate ionotropic receptor AMPA type subunit 3): biochemical pActivity 5.97
- GRIN2D (glutamate ionotropic receptor NMDA type subunit 2D): biochemical pActivity 8.23
- GRIN3B (glutamate ionotropic receptor NMDA type subunit 3B): biochemical pActivity 8.23
- GRIA1 (glutamate ionotropic receptor AMPA type subunit 1): biochemical pActivity 5.97
- GRIN3A (glutamate ionotropic receptor NMDA type subunit 3A): biochemical pActivity 8.23
- F2 (coagulation factor II, thrombin): inhibitor

Compound: LICOSTINEL
